endometrial adenocarcinoma
Drosophila melanogaster, Alliance of Genome Resources disease annotations

An endometrial carcinoma that derives from epithelial cells of glandular origin.

Identifier: DOID:2870
Synonyms: adenocarcinoma of endometrium; adenocarcinoma of the endometrium; adenocarcinoma of uterus; EEC; endometrial adenoacanthoma; endometrial endometrioid adenocarcinoma
Parent terms: is a adenocarcinoma; is a Endometrioid Carcinomas
Child terms with annotated genes: endometrial serous adenocarcinoma (1)
Evidence codes: IEA electronic annotation

Associated genes (18):
- CG33178 (uncharacterized protein): marker via orthology, IEA based on PTGES (Hsa)
- Hasp (Hig-anchoring scaffold protein): marker via orthology, IEA based on CD55 (Hsa)
- Mgstl (Microsomal glutathione S-transferase-like): marker via orthology, IEA based on PTGES (Hsa)
- p53 (p53): implicated via orthology, IEA based on TP53 (Hsa) | marker via orthology, IEA based on TP53 (Hsa)
- fw (furrowed): marker via orthology, IEA based on CD55 (Hsa)
- CG33177 (uncharacterized protein): marker via orthology, IEA based on PTGES (Hsa)
- CG32536 (uncharacterized protein): marker via orthology, IEA based on EBAG9 (Hsa)
- rl (rolled): implicated via orthology, IEA based on MAPK1 (Hsa), MAPK3 (Hsa)
- Pi3K21B (Pi3K21B): implicated via orthology, IEA based on PIK3R1 (Hsa)
- TSG101 (Tumor susceptibility gene 101): implicated via orthology, IEA based on TSG101 (Hsa)
- foxo (forkhead box, sub-group O): marker via orthology, IEA based on FOXO3 (Hsa)
- osa (osa): implicated via orthology, IEA based on ARID1A (Hsa)
- Ras85D (Ras oncogene at 85D): implicated via orthology, IEA based on Kras (Rno)
- Ccm3 (Cerebral cavernous malformation 3): marker via orthology, IEA based on PDCD10 (Hsa)
- Axn (Axin): implicated via orthology, IEA based on AXIN2 (Hsa)
- CG41520 (uncharacterized protein): marker via orthology, IEA based on ANGPT1 (Hsa), ANGPT2 (Hsa)
- RnrS (Ribonucleoside diphosphate reductase small subunit): implicated via orthology, IEA based on Rrm2 (Rno)
- Jra (Jun-related antigen): marker via orthology, IEA based on JUN (Hsa)

Further genes annotated to more specific terms (1):
- PolE1 (DNA polymerase epsilon subunit 1)
